regulation of mRNA stability involved in response to stress
Sus scrofa, Gene Ontology annotations

Any process that modulates the propensity of mRNA molecules to degradation that is part of a change in state or activity of a cell as a result of an exogenous disturbance.

Identifier: GO:0010610
Parent terms: is a regulation of mRNA stability; part of cellular response to stress
Aspect: biological process
Evidence codes: IEA electronic annotation

Genes annotated directly (1):
- IGF2BP1 (insulin like growth factor 2 mRNA binding protein 1): involved in, IEA
